# co-SMAD binding

Organism: Homo sapiens
Source: Harmonizome dataset GO Molecular Function Annotations 2023
Set type: molecular function
Association: gene-molecular function associations from curated gene annotations
Measurement: association by literature curation

Interacting selectively and non-covalently with a common mediator SMAD signaling protein. (Gene Ontology, GO_0070410)

Genes (10):
FOXH1, SMAD3, USP9Y, CITED1, SMAD6, SMAD2, GATA4, USP9X, TRIM33, GARS1

Link: http://amigo.geneontology.org/amigo/term/GO:0070410
